# Phase I - Functionalization Of Compounds R-HSA-211945

Organism: Homo sapiens
Source: Enrichr library Reactome 2022
Set type: genes taking part in a curated pathway
Resource: https://reactome.org/download-data

Genes (104):
- AADAC (arylacetamide deacetylase)
- ACSS1 (acyl-CoA synthetase short chain family member 1)
- ACSS2 (acyl-CoA synthetase short chain family member 2)
- ADH1A (alcohol dehydrogenase 1A (class I), alpha polypeptide)
- ADH1B (alcohol dehydrogenase 1B (class I), beta polypeptide)
- ADH1C (alcohol dehydrogenase 1C (class I), gamma polypeptide)
- ADH5 (alcohol dehydrogenase 5 (class III), chi polypeptide)
- ADH6 (alcohol dehydrogenase 6 (class V))
- ADH7 (alcohol dehydrogenase 7 (class IV), mu or sigma polypeptide)
- AHR (aryl hydrocarbon receptor)
- AHRR (aryl hydrocarbon receptor repressor)
- ALDH1A1 (aldehyde dehydrogenase 1 family member A1)
- ALDH1B1 (aldehyde dehydrogenase 1 family member B1)
- ALDH2 (aldehyde dehydrogenase 2 family member)
- ALDH3A1 (aldehyde dehydrogenase 3 family member A1)
- AOC1 (amine oxidase copper containing 1)
- AOC2 (amine oxidase copper containing 2)
- AOC3 (amine oxidase copper containing 3)
- ARNT2 (aryl hydrocarbon receptor nuclear translocator 2)
- AURKAIP1 (aurora kinase A interacting protein 1)
- BPHL (biphenyl hydrolase like)
- CBR3 (carbonyl reductase 3)
- CES1 (carboxylesterase 1)
- CES2 (carboxylesterase 2)
- CES3 (carboxylesterase 3)
- CMBL (carboxymethylenebutenolidase homolog)
- CYB5B (cytochrome b5 type B)
- CYB5R3 (cytochrome b5 reductase 3)
- CYP11A1 (cytochrome P450 family 11 subfamily A member 1)
- CYP11B1 (cytochrome P450 family 11 subfamily B member 1)
- CYP11B2 (cytochrome P450 family 11 subfamily B member 2)
- CYP19A1 (cytochrome P450 family 19 subfamily A member 1)
- CYP1A1 (cytochrome P450 family 1 subfamily A member 1)
- CYP1A2 (cytochrome P450 family 1 subfamily A member 2)
- CYP1B1 (cytochrome P450 family 1 subfamily B member 1)
- CYP21A2 (cytochrome P450 family 21 subfamily A member 2)
- CYP24A1 (cytochrome P450 family 24 subfamily A member 1)
- CYP26A1 (cytochrome P450 family 26 subfamily A member 1)
- CYP26B1 (cytochrome P450 family 26 subfamily B member 1)
- CYP26C1 (cytochrome P450 family 26 subfamily C member 1)
- CYP27A1 (cytochrome P450 family 27 subfamily A member 1)
- CYP27B1 (cytochrome P450 family 27 subfamily B member 1)
- CYP2A13 (cytochrome P450 family 2 subfamily A member 13)
- CYP2A6 (cytochrome P450 family 2 subfamily A member 6)
- CYP2A7 (cytochrome P450 family 2 subfamily A member 7)
- CYP2B6 (cytochrome P450 family 2 subfamily B member 6)
- CYP2C18 (cytochrome P450 family 2 subfamily C member 18)
- CYP2C19 (cytochrome P450 family 2 subfamily C member 19)
- CYP2C8 (cytochrome P450 family 2 subfamily C member 8)
- CYP2C9 (cytochrome P450 family 2 subfamily C member 9)
- CYP2E1 (cytochrome P450 family 2 subfamily E member 1)
- CYP2F1 (cytochrome P450 family 2 subfamily F member 1)
- CYP2J2 (cytochrome P450 family 2 subfamily J member 2)
- CYP2R1 (cytochrome P450 family 2 subfamily R member 1)
- CYP2S1 (cytochrome P450 family 2 subfamily S member 1)
- CYP2U1 (cytochrome P450 family 2 subfamily U member 1)
- CYP2W1 (cytochrome P450 family 2 subfamily W member 1)
- CYP39A1 (cytochrome P450 family 39 subfamily A member 1)
- CYP3A4 (cytochrome P450 family 3 subfamily A member 4)
- CYP3A43 (cytochrome P450 family 3 subfamily A member 43)
- CYP3A5 (cytochrome P450 family 3 subfamily A member 5)
- CYP3A7-CYP3A51P (CYP3A7-CYP3A51P readthrough)
- CYP46A1 (cytochrome P450 family 46 subfamily A member 1)
- CYP4A11 (cytochrome P450 family 4 subfamily A member 11)
- CYP4A22 (cytochrome P450 family 4 subfamily A member 22)
- CYP4B1 (cytochrome P450 family 4 subfamily B member 1)
- CYP4F11 (cytochrome P450 family 4 subfamily F member 11)
- CYP4F12 (cytochrome P450 family 4 subfamily F member 12)
- CYP4F2 (cytochrome P450 family 4 subfamily F member 2)
- CYP4F22 (cytochrome P450 family 4 subfamily F member 22)
- CYP4F3 (cytochrome P450 family 4 subfamily F member 3)
- CYP4F8 (cytochrome P450 family 4 subfamily F member 8)
- CYP4V2 (cytochrome P450 family 4 subfamily V member 2)
- CYP51A1 (cytochrome P450 family 51 subfamily A member 1)
- CYP7A1 (cytochrome P450 family 7 subfamily A member 1)
- CYP7B1 (cytochrome P450 family 7 subfamily B member 1)
- CYP8B1 (cytochrome P450 family 8 subfamily B member 1)
- EPHX1 (epoxide hydrolase 1)
- FDX1 (ferredoxin 1)
- FDX2 (ferredoxin 2)
- FDXR (ferredoxin reductase)
- FMO1 (flavin containing dimethylaniline monoxygenase 1)
- FMO3 (flavin containing dimethylaniline monoxygenase 3)
- FMO4 (flavin containing dimethylaniline monoxygenase 4)
- HSP90AB1 (heat shock protein 90 alpha family class B member 1)
- LOC107987479 (cytochrome P450 2D6)
- MAOA (monoamine oxidase A)
- MAOB (monoamine oxidase B)
- MIA3 (MIA SH3 domain ER export factor 3)
- MTARC1 (mitochondrial amidoxime reducing component 1)
- MTARC2 (mitochondrial amidoxime reducing component 2)
- NCOA1 (nuclear receptor coactivator 1)
- NCOA2 (nuclear receptor coactivator 2)
- NQO2 (N-ribosyldihydronicotinamide:quinone dehydrogenase 2)
- NR1H4 (nuclear receptor subfamily 1 group H member 4)
- PAOX (polyamine oxidase)
- POMC (proopiomelanocortin)
- PTGES3 (prostaglandin E synthase 3)
- PTGIS (prostaglandin I2 synthase)
- PTGS1 (prostaglandin-endoperoxide synthase 1)
- RXRA (retinoid X receptor alpha)
- SMOX (spermine oxidase)
- TBXAS1 (thromboxane A synthase 1)
- VDAC2 (voltage dependent anion channel 2)
